negative regulation of protein localization to kinetochore (GO:1905341)
Homo sapiens, miEAA, GO Annotations indirect mature

microRNAs (47):
- hsa-miR-3153
- hsa-miR-23a-5p
- hsa-miR-6780b-5p
- hsa-miR-4753-5p
- hsa-miR-20a-5p
- hsa-miR-6876-5p
- hsa-miR-1228-3p
- hsa-miR-6778-3p
- hsa-miR-8089
- hsa-miR-4731-5p
- hsa-miR-325
- hsa-miR-4667-5p
- hsa-miR-4493
- hsa-miR-939-3p
- hsa-miR-520h
- hsa-miR-186-5p
- hsa-miR-4271
- hsa-miR-1343-3p
- hsa-miR-6829-3p
- hsa-miR-6852-5p
- hsa-miR-377-3p
- hsa-miR-6742-3p
- hsa-miR-4725-3p
- hsa-miR-660-3p
- hsa-miR-23b-5p
- hsa-miR-550a-5p
- hsa-miR-96-3p
- hsa-miR-2681-3p
- hsa-miR-520g-3p
- hsa-miR-6791-3p
- hsa-miR-6747-3p
- hsa-miR-193b-3p
- hsa-miR-1976
- hsa-miR-3926
- hsa-miR-6727-3p
- hsa-miR-4279
- hsa-miR-6733-5p
- hsa-miR-4722-3p
- hsa-miR-6739-5p
- hsa-miR-6783-3p
- hsa-miR-550a-3-5p
- hsa-miR-4476
- hsa-miR-6836-3p
- hsa-miR-4700-5p
- hsa-miR-2110
- hsa-miR-1271-3p
- hsa-miR-550b-2-5p
